SPLEEN
Homo sapiens, Enrichr library TISSUES Experimental 2025

Set type: genes or proteins expressed in a tissue or cell type
Resource: https://tissues.jensenlab.org/Search

Genes (1305):
PPP1R11, GABARAP, DEFA3, STRA8, INPP5D, DBX1, STX7, TOMM7, PARP2, ZNF280D, MRPL21, MTCH2, S100A5, CFAP61, GALE, SMARCD2, CD177, OAF, KPNA1, BLTP1, CNEP1R1, SLC30A2, SYPL2, MOB1A, ZHX1,
FDFT1, PALLD, SLCO2B1, S100A12, HNRNPM, HLA-DRA, CLEC3B, LAMTOR5, CXCL6, VASP, FGF18, VPS54, PCDHB5, FAM3A, HEATR9, GPATCH4, RNF13, MFSD1, ANXA11, PRR13, ADGRF4, HLA-DQB2, PBDC1, KHDRBS1, RPL7L1,
COL14A1, ZNF676, HDAC2, RPRD1A, CCT4, KLHL36, YIF1A, FAM177A1, ADGRL4, GPSM3, RNF43, RHOB, RNASE6, ILF3, TBC1D14, ECHS1, CAV1, NFE2L2, SERPINA5, PSMB9, FRMD8, DYNLL1, KLF17, SART1, GPR139,
CSNK2B, MRPL3, RABGAP1L, TGFBR2, ACSL4, ALYREF, ATP5MK, EIF4A2, S100A8, SMIM15, SGPL1, FNBP4, RNPS1, HLA-DQA1, TP53INP1, NR5A2, REEP5, DCTN2, RPL36A, TCEAL8, OLFML2A, CBLL1, NR2C1, TMEM167A, LKAAEAR1,
UCN, EWSR1, KRT40, WT1, EIF2S3B, GSC2, ENO1, RSRC2, DEK, NDUFV1, LSM1, MLEC, USP6NL, ITGB2, FCER1G, PITPNM3, VPS8, CDK2, HINT2, IL31, SAV1, CREBZF, MARCHF7, CLDN20, YPEL5,
NEUROG2, KCTD12, CACNA1E, GIMAP1, TCEAL9, SLFN5, UQCRFS1, COMMD1, CYB5A, SLC22A3, ZNF589, COX7B, TFAP2C, MCMBP, MRPS21, NDUFB11, SPX, IFRD2, ITGA8, WNT3A, SEC11A, NOBOX, STK26, ARL15, NHERF2,
NCKAP1, TGFBR3, PARP15, RNF144A, GTF2H2C, PCBD1, HOXB6, H3C13, OR51A7, FPGT-TNNI3K, DDIT4, NDUFC1, ANTXR2, TMEM248, TALDO1, USF2, PLA2G7, CXCL1, ERCC6L2, ZMYND10, DOK3, RPL37A, CMC1, SLCO2A1, CTRB2,
ATP5ME, AFG3L2, SLC4A9, RBM14-RBM4, HOXB9, TFG, CMC2, AP3S2, QRICH1, SRPRA, ANO9, SLC71A1, BUD31, TMEM14B, MS4A1, HACD3, CIRBP, MBNL1, FAM151A, DDX18, PURG, CEP250, PDXDC1, MAEA, TMEM258,
TMEM14C, BCL2L1, RPS18, TBC1D9B, BCL2, CA1, RHOU, UBE2E1, QARS1, STAC2, MEST, CD22, MOAP1, SPPL3, TNS2, CPNE7, HS6ST1, REG4, MORF4L1, DENND5A, CSNK1G2, TMEM245, SEC61G, AREG, GSTO1,
VAMP3, CALHM3, GFM1, ODF2, RNPEP, CDK5RAP2, PUM1, MED11, ARHGAP25, DOCK5, KARS1, C2CD2, ZCCHC17, ZNF208, GMFG, UBE2A, LSP1, SNX12, TRIP12, HNRNPL, TAX1BP1, IRF9, COX5B, UCN3, ABRACL,
SYK, TTR, TNFAIP3, CES5A, HNRNPD, ADIG, TMEM129, MDFIC, LAMP5, H2AZ2, CD84, UBE2V1, UHMK1, ANP32B, FBXO7, CAPZB, TOMM20, TIAL1, DNASE1L2, COXFA4L2, ACTL6A, CD48, ADAM28, SRP19, NAA50,
CAPN2, KRT86, PIK3AP1, MIDEAS, VIM, TRIM52, RNASE4, EXOC3L1, NDN, IRX6, PSME2, SYNPO, NDUFS5, PIGS, SAT2, MAPK4, STXBP6, GIPC2, IPO8, ZC3H18, CTNNAL1, HLA-DPA1, SLIRP, SDR39U1, TAAR1,
MYL6, FAM117A, IGFBP6, RPS15A, EHMT1, DHH, MED25, CCPG1, DRAM2, FTSJ3, CUX2, MRPL51, GDI2, DCAF8L1, SUZ12, FABP1, ADAM7, ORMDL3, CYTH1, MAPK1IP1L, KANK3, ARHGEF6, COLEC10, NUCKS1, NECAP2,
ZNF497, FAM162A, PPP1R12B, MAGED1, TCF7, PNRC1, D2HGDH, UFC1, CNTF, GNB1, TAPBP, APOA2, CCL4, STING1, CPM, TSPAN7, BRD2, RAI14, CNKSR1, ATP6V0E1, XPNPEP3, MTUS1, ADAM10, BACE2, FGD2,
ITPR3, KRT5, CNOT11, KAZN, UQCR10, NSUN5, TRIM4, HSPA1A, CCNI2, APOH, NUP188, CAPRIN1, MYL12A, TSC22D3, CRK, PARG, COA5, TRAM1, HTRA1, ADAMTSL5, CEMIP2, ALG2, RBPMS, SNX31, DDX24,
TMEM145, CTRB1, FNDC3B, GPRC5C, MYCT1, MICALL2, PEG3, ATL2, ATF6B, KHDC3L, ACTR2, CAPN10, FTL, LRRFIP1, FXYD5, GOLIM4, SPARCL1, B3GALT1, ORMDL1, DBNL, AKNA, NPL, POLR2E, BLOC1S2, EYA2,
ADAMTS1, COL3A1, SDHAF2, ALOX5AP, RND3, MYD88, ACAD11, ANTXR1, LHX6, PAPSS1, PRR5L, POLR2L, TTYH3, PDLIM7, VHL, CAVIN1, PDE9A, PMP22, WIPI2, ASB10, DAZAP2, PPP4R1, ORM1, HLA-B, LY96,
SDC2, KRT36, BLVRA, FAM107A, LOC400499, GLYR1, COX7A2L, PREB, HEXB, APMAP, SRP14, LIMCH1, IQGAP1, CD3E, CAV2, ZNF474, OR2D3, MTFR1L, MCUB, ZNF260, ADIPOR1, HNRNPA2B1, HNRNPK, MTERF4, ITSN1,
DBI, SDF2, WARS1, NDUFA13, RSPH10B, TNFRSF25, CSTF2T, NR1D2, RTF2, LITAF, LDHAL6A, SELENOH, C1S, CCNDBP1, SRI, DYNLRB1, CADPS, NFKBIZ, ZNF664, UACA, ARPC4-TTLL3, SNRPB2, CD37, TSSC4, CDHR4,
DNAAF3, THSD7B, HNRNPAB, ABI3, EFHD2, PSMD14, ERICH1, LNP1, ASCL4, CTDSP2, APOB, CDK2AP2, BOD1, PCSK4, WDR33, ZNF318, PSMB10, MUC6, MYRF, ERP29, ANP32A, PABIR2, TSPAN13, ZBTB16, PFN1,
KLF4, POLR2J3, PKM, EIF4E3, RHOC, DEPDC7, UBLCP1, TMEM167B, SYT5, ZNF512, GNG11, ARID4A, NDUFA3, ALDH2, AOC3, HMGN4, INPP1, RPL14, OTUD5, PCCA, PRTN3, IER3, CLPTM1, MRPL10, NID1,
ATP5PB, PHF20L1, AKIRIN2, BLTP2, GRAPL, EIF3L, CD8A, BLCAP, CALD1, USF1, USP9X, RPL22, PCDHB12, EN1, TM9SF3, HLA-DMA, RPL10L, ATP5IF1, ZNF284, HELZ2, GPR84, SVOPL, RPL22L1, TMOD3, SMG7,
PARP9, CALCOCO2, FBN1, SSRP1, LYPLA1, HNRNPA0, ITSN2, SRSF11, DDX60, KDM4C, ZNF706, RPS4X, TCHP, EPHX1, AP3S1, OR6P1, ANKFY1, MTA2, COX5A, PCMTD1, ACAP3, MYL9, PPEF1, UBE2Q1, FGL2,
WDR82, HDGF, SLC25A18, FBL, ANKRD30A, SF3B4, GATA4, CANX, TKT, ABCG1, CSF1, TMEM109, SLC39A7, RAET1E, KLHDC9, NONO, PPP1R15B, APOBEC3C, OAS2, DYNLT1, NXPH1, FKBP1C, HLA-DRB1, ILDR2, LBR,
COX16, INO80E, TMSB10, CBY1, PTPRC, PLAC8, ESPL1, LZTS2, HDGFL2, SEL1L3, SELENOT, SGPP1, DCAF4L2, LMAN1L, TNFRSF13C, MTIF3, MANF, CCNK, HBE1, TXNRD3, TMEM243, CFAP126, BHLHE23, SH3KBP1, VPS26A,
HNRNPA3, SPOUT1, SNX18, AIF1L, PDK4, PROCR, TOMM5, RPL39, NOB1, AMBP, EEF2, SLC6A6, KLF10, SLC2A14, FAM91A1, RPL10A, NOP56, DYNLL2, EMP3, KMT2D, CCDC88C, SELL, PDZD9, SIRT6, HNRNPH2,
TMEM123, CTSK, BIRC7, RPL12, GSTM2, PLAAT5, FRMPD2, TBC1D9, NUP98, SLU7, SERBP1, TXNDC5, SLMAP, MOB3A, GNAI3, CNBP, PUF60, HLA-A, RCSD1, ZNF532, ATP5F1A, DEFA1, NPTN, DDX27, MPDU1,
PDGFRA, RTN4, DGAT1, CHKA, SRRT, LRRC74B, ARHGAP5, HLA-DRB3, METTL23, PRCP, PACSIN2, RHOF, WLS, OLR1, SLAIN2, LIFR, EMILIN1, SCIMP, GIMAP4, ZNF274, FSIP2, RYR3, NR5A1, OTOP1, PHAX,
TMEM59, NUDT5, DIRAS2, CARD16, H3-3B, TLX1, CAVIN2, SERF2, KLF3, ARRB2, HMGB1, MAJIN, WDR87, WDR45, ANGEL2, CRLF3, FYTTD1, RPL27, CASP7, EMB, RPL36AL, NME2, GOLPH3, ATP6V0C, MORC3,
WDR26, NDUFS6, EPDR1, ANGPT2, ARL4C, ISYNA1, TPO, GUCA1B, METTL9, GABARAPL2, DENR, COTL1, NUPR1, SLC35A5, ADGRF5, F7, TTLL6, TNFAIP1, GYG1, GPR52, ADCY7, OR10S1, SRSF9, ATP6V0D1, CCL3,
FAM186A, RAN, UBE4A, CFAP299, LRRC8D, SYF2, AP3D1, RBBP7, IL7R, SUCLG2, RAB8B, SLC35F4, SYNE1, B4GALNT4, LIMA1, EMP1, FNBP1, EIF3CL, GANAB, KIFC2, RTRAF, NRIP3, NPY1R, NDUFS2, RPL31,
DEPP1, SUSD6, SEC14L2, UQCRQ, UBALD2, INO80B, IGFBP2, SRCAP, ZNF84, STX8, CWC25, URI1, CDK13, MTPN, MT2A, PCM1, ABCA8, SOWAHB, ZNF224, MRPL36, ZFYVE21, ARHGEF17, DKK1, GZMB, ZNF302,
PCGF5, POLR2I, TRAPPC1, SIL1, PTPRJ, PJVK, PLSCR4, KMT2E, TIMM10B, MRPL55, PCDHB11, SEPTIN9, PTX3, CENPI, FBXO38, HYOU1, RASGRP3, UBE2D3, SRSF6, ANKLE2, RPS11, ATIC, RPL15, OSTC, TOB2,
DPYSL3, AIF1, YPEL3, M1AP, FAM47E-STBD1, NNMT, PARP6, ATP5MC2, EPC2, FRMD4B, ECRG4, CDC16, ABR, TMBIM4, GON4L, BARHL1, MRTFA, ATP5PF, PTPN5, JOSD2, COL1A1, CIAO2A, NDST1, ITGB3, ZNF875,
TM4SF18, TMA7, GPR137, CD53, IDI1, DISP2, TFRC, SNU13, ITGB1, PARVA, FAM168B, LRRC32, LIX1L, RAB24, CST7, SERF1A, ATP5F1C, NUP214, IRF1, OR6F1, CIMAP1B, ICA1L, ARHGAP24, GMPR2, RAB5IF,
BCL2L2, MDC1, ACVRL1, IARS1, VAC14, PNPLA2, COX6C, NFX1, IFI30, KDM3A, SEPTIN1, NUP160, ITM2A, PTDSS1, POU2F2, CHCHD1, HMG20B, CKS2, COL20A1, EGLN1, RGS2, RMC1, TSPAN12, BFAR, ATP2A2,
CCT7, TFF3, LAG3, HLA-C, ISG20, NCF4, PDS5B, CCNT2, TPM2, TXNL4A, UCP2, RPS24, VSTM1, MYL12B, PTPN6, XK, FGB, FSTL1, RPS13, FBLN5, JADE2, ARHGAP12, GSDMC, SET, TENT2,
SELENOF, PTP4A2, TAGLN2, CLN6, SULF2, DDAH2, HSD17B6, CLIC5, XRCC6, UNK, MRC1, PLIN3, MN1, S100A6, JDP2, SLC16A9, COL25A1, HERPUD2, COX7A2, JAK1, YME1L1, RPS19, NR1H2, TVP23A, CHMP5,
MVB12A, HMGN3, ARHGEF16, GPS2, NDUFB5, UBD, CLEC12A, NHSL3, FBXO11, SLC51B, HARS1, CMIP, TRMT112, NDEL1, HSP90AA1, PDGFRB, CD5L, YWHAZ, CREBRF, RPS27L, ZCRB1, MYH9, CAP1, SPATA12, EVI2A,
SERINC3, PNISR, ATP6V1G1, DAD1, SYNGR2, UBL5, CCDC80, SAMHD1, ARF3, RASL11A, RSRC1, GTF2I, SKAP1, PCDH17, MTTP, SRGN, CPXM2, OLFM4, H3-4, PLXNB2, ROBO4, KDM1A, UBASH3B, PPP1R35, ENDOD1,
MEI1, SLC31A2, SINHCAF, PPDPF, USP4, KLHL24, MC4R, TMEM106B, PPP6C, ITGB4, SLC12A6, ANAPC5, HCRT, LILRB2, GTF3C5, TYROBP, MMP8, FILIP1L, PLA2G2A, RIMKLB, VAMP5, LGI1, NIN, SLC25A5, PARP3,
COL6A1, MZF1, TK2, NTMT1, ULBP3, ATP5PO, IP6K2, CFAP91, KRIT1, HLA-E, H2AC12, MRPS18B, LTA4H, ZFP91, FBXO9, HBA2, ILF2, NTN4, MNDA, NMT1, NMNAT2, CUL2, IGLL1, ATP5F1E, HLA-DQA2,
SEPTIN8, EIF4A3, LY6E, ZNF160, ARID1B, CD52, EPB41L3, BLOC1S6, CALY, TMEM256, SYS1, MPHOSPH8, CLINT1, NABP1, MRFAP1, PTPN3, MYCBP2, SARAF, CPVL, TM4SF1, GLI2, OGFRL1, COQ8A, EIF3G, ADI1,
ZNF830, RBP5, GRK3, CMYA5, CPSF4L, KRTCAP2, PSMC2, RPS27, TCIM, FCN1, PPFIBP1, ITGA1, BZW1, HMOX1, ATP5PD, STX18, VWF, PLEKHO1, SEMA3D, AQP9, EPB41, FMNL2, HBG1, RPL35A, ETFB,
PCSK6, SUN2, MCCD1, SLC6A14, MRGPRD, TTBK1, FAR1, ARFGAP3, LILRA5, COPS5, LAMP1, TCN2, ZMIZ1, RAB8A, F8A3, NDUFB10, METTL17, ZNF121, TMT1A, GTF2A2, FABP3, ACTR3C, OSGEP, NR2F2, KCNJ12,
EPX, CDC42BPB, MRPL32, DIMT1, MTMR10, PEA15, UQCRB, OXLD1, SATB1, TRIB2, PIP4K2A, RSPH14, PEBP4, SUCLG1, DMAC1, AMZ2, OMA1, BAMBI, HLA-DMB, RNF5, ZNF775, ZNF365, CDK12, PRDX1, AP2M1,
ZNF266, NDUFB8, MYADM, DES, SCAND1, CCDC42, CNOT7, PPT1, DNAJC21, ZMAT1, CLIC1, WNT7B, REC114, AFAP1L2, MTSS1, ARPC3, ELAVL1, STAC, TMED5, TLCD2, ARRDC3, AK3, MERTK, EIF2A, FLOT1,
PRMT1, STK24, PDE11A, MTHFD2, RPS2, DHX15, RAP1B, ANXA1, CAPZA2, PSPN, ZBTB18, THBS1, MAML1, PLXNB1, HCLS1, RESP18, CUTC, RAB31, TNFSF18, EMC4, MDM2, LTB, PAQR5, RPL23A, PSMD4,
DHX16, CTSV, AARD, ABCC5, ACOT9, ARL6IP1, NELFA, POMP, MAT2A, SNURF, NRDC, ARF4, TMIGD1, VBP1, MSL2, IL36RN, KLRB1, STRC, SSR2, MAPKAPK2, LILRB1, H1-3, PYGL, MDH2, SRPK3,
COL6A3, UBA2, KHDC4, POLE4, PRRC2A, GLG1, DENND3, KRT37, JCHAIN, VOPP1, FOSL2, UBE2L6, CCDC3, TM7SF3, WBP2NL, MEIG1, SDAD1, CXCR2, PHLDA2, BTN2A1, PTPRCAP, PSMA3, LSM14B, CEBPD, KLRD1,
STXBP3, THOC1, SLC7A7, POLL, FGG, SRPRB, TMEM178A, ZNF207, RTL4, MT1M, AAMDC, MARF1, RCC2, FGF9, RMP64, RPL29, RBM3, JPH3, RBM5, TSPAN14, ATP1A4, COXFA4, EXD3, EIF1B, FAM156B,
SSBP3, MAP1B, HBA1, PPIB, DRAXIN, PRR14L, DENND1A, SPINK6, TGIF1, CCDC50, MEN1, FUS, PLCB2, ALKBH6, AIM2, SPRY2, PPBP, FUNDC2, SERPINH1, ALDH1A1, CDK17, FBXO3, GLTP, CBFB, MIEN1,
BHLHA9, ADGRL2, EVI2B, PSMG2, SH3BP5
